# PMC12263605-DataSheet1.pdf-180-PPARA_PPARA

Organism: Homo sapiens
Source: Harmonizome dataset Rummagene Transcription Factor Associations 2026
Set type: transcription factor
Association: gene-transcription factor associations from automated text-mining of biomedical literature
Measurement: association by text-mining

Genes (40):
- ADSS1 (adenylosuccinate synthase 1)
- ALAD (aminolevulinate dehydratase)
- ANGPT1 (angiopoietin 1)
- C5AR1 (complement C5a receptor 1)
- CACNA1A (calcium voltage-gated channel subunit alpha1 A)
- CASP3 (caspase 3)
- CCR3 (C-C motif chemokine receptor 3)
- CHRND (cholinergic receptor nicotinic delta subunit)
- CLEC7A (C-type lectin domain containing 7A)
- CTSB (cathepsin B)
- CXCR2 (C-X-C motif chemokine receptor 2)
- FLT1 (fms related receptor tyrosine kinase 1)
- GBE1 (1,4-alpha-glucan branching enzyme 1)
- HFE (homeostatic iron regulator)
- HRH1 (histamine receptor H1)
- HTR3A (5-hydroxytryptamine receptor 3A)
- IFNA5 (interferon alpha 5)
- IL4R (interleukin 4 receptor)
- ITGAM (integrin subunit alpha M)
- KCNE3 (potassium voltage-gated channel subfamily E regulatory subunit 3)
- MAPT (microtubule associated protein tau)
- MTO1 (mitochondrial tRNA translation optimization 1)
- MYL2 (myosin light chain 2)
- MYPN (myopalladin)
- NLRP13 (NLR family pyrin domain containing 13)
- NLRP5 (NLR family pyrin domain containing 5)
- PHKG1 (phosphorylase kinase catalytic subunit gamma 1)
- PTX3 (pentraxin 3)
- RAPSN (receptor associated protein of the synapse)
- RPLP0 (ribosomal protein lateral stalk subunit P0)
- SCARB1 (scavenger receptor class B member 1)
- SLC17A5 (solute carrier family 17 member 5)
- SSBP1 (single stranded DNA binding protein 1)
- STAT2 (signal transducer and activator of transcription 2)
- STIM2 (stromal interaction molecule 2)
- TARS1 (threonyl-tRNA synthetase 1)
- TEK (TEK receptor tyrosine kinase)
- TLR8 (toll like receptor 8)
- TTR (transthyretin)
- ZMPSTE24 (zinc metallopeptidase STE24)

Study: PMC12263605
